Heyl (hairy/enhancer-of-split related with YRPW motif-like)
Mus musculus, ChIP-Atlas target genes

Method: ChIP-seq peaks within 1 kb of the transcription start site, averaged over public experiments; at most 1,000 genes are listed

Genes ranked by mean peak score (28):
Oasl1, Asmt, Sspn, Mbd3, Phf14, Coxfa4, Eid1, Celf2, Crtc1, Sema3c, Gna13, Bnip3, Raph1, Pmepa1, Pvr, Pgrmc2, Phf7, Bap1, Rev1, Mast2, Dmxl2, Vps26c, Skil, Ddhd2, Fam168b,
Csde1, Tcte2, Afdn
